GO term: positive regulation of protein kinase C activity
Species: Homo sapiens
Database: Gene Ontology annotations
Description: Any process that activates or increases the frequency, rate or extent of protein kinase C activity.
Identifier: GO:1900020
Synonyms: positive regulation of PKC activity; up regulation of PKC activity
Parent terms: is a positive regulation of protein serine/threonine kinase activity; is a regulation of protein kinase C activity
Aspect: biological process
Evidence codes: IGI genetic interaction; IMP mutant phenotype

Genes annotated directly (2):
- DIPK2A (divergent protein kinase domain 2A): involved in, IGI with UniProtKB:P09216 (occurs in cardiac muscle cell) PMID:24269490
- WNT5A (Wnt family member 5A): involved in, IMP PMID:12086864
